Organism: Homo sapiens
Source: Orphanet rare diseases and associated genes

Associated genes (6):
- SORL1 (sortilin related receptor 1): disease-causing germline mutation(s), PMID:22472873
- TOMM40 (translocase of outer mitochondrial membrane 40): biomarker tested, (not yet assessed) PMID:25201778 PMID:23234877
- TREM2 (triggering receptor expressed on myeloid cells 2): candidate gene tested, (not yet assessed) PMID:23380991
- APP (amyloid beta precursor protein): disease-causing germline mutation(s), PMID:20301414
- PSEN2 (presenilin 2): disease-causing germline mutation(s), PMID:20301414
- PSEN1 (presenilin 1): disease-causing germline mutation(s), PMID:20301414

Disease: Early-onset autosomal dominant Alzheimer disease
Early-onset autosomal dominant Alzheimer disease (EOAD) is a progressive dementia with reduction of cognitive functions. EOAD presents the same phenotype as sporadic Alzheimer disease (AD) but has an early age of onset, usually before 60 years old.
Identifier: ORPHA:1020
Parent terms: is a Genetic neurodegenerative disease with dementia; is a Neurodegenerative disease with dementia
